# Xanthinuria

Organism: Homo sapiens
Source: Human Phenotype Ontology gene annotations

An increased concentration of xanthine in the urine.

Genes with this phenotype in their diseases (5):
- MOCOS (molybdenum cofactor sulfurase): xanthinuria type II (OMIM:603592, 3/3)
- MOCS1 (molybdenum cofactor synthesis 1): sulfite oxidase deficiency due to molybdenum cofactor deficiency type A (OMIM:252150)
- MOCS2 (molybdenum cofactor synthesis 2): sulfite oxidase deficiency due to molybdenum cofactor deficiency type B1 (OMIM:252160)
- MOCS3 (molybdenum cofactor synthesis 3): Molybdenum cofactor deficiency, type B2 (OMIM:621373, 1/1)
- XDH (xanthine dehydrogenase): xanthinuria type I (OMIM:278300)

Identifier: HP:0010934
Synonyms: Increased urinary xanthine
Parent terms: is a Abnormal urine metabolite level
